Organism: Homo sapiens
Source: ChEA3, Enrichr query co-occurrence library
Content: the 300 genes that most often appear with the factor in gene lists submitted for enrichment analysis

Co-occurring genes (299):
EGR1 FOS EGR3 FOSB ATF3 JUNB NR4A1 DUSP12 DUSP6 PTGS2 BHLHE40 JUN CXCL10 NR4A2 CCL2 DUSP5 CCN1 IER3 RGS2 CDKN1A BTG2 ZFP36 SGK1 NR4A3 TNFAIP3
GADD45B KLF4 MAFF THBS1 CXXC1 CCN2 SERPINE1 SOCS3 FOSL2 TRIB1 HBEGF CXCL2 MYC CSRNP1 ICAM1 NOL3 IL6 CXCR4 DDIT4 PHLDA1 AURKB GEM NFIL3 DUSP4 KLF6
IER2 ADAMTS1 NFKBIZ RGS16 CD83 PPP1R15A EMP1 CYP1B1 DLEC1 ADM INHBA LIF HOOK2 IL1B HMOX1 ERRFI1 NFKBIA CNTN1 CD44 FN1 MAFB RGS1 PLAUR CXCL1 TGFBI
CEBPB FOSL1 TXNIP KLF10 GADD45G COL1A1 PLAU KLF2 TNC ID2 IRF1 DUSP2 PLK2 PTGER4 GDF15 TIMP1 TINAGL1 CCND2 PMAIP1 BCL6 C3 CCND1 LPL GADD45A VCAN
MMP9 IRS2 ID3 CEBPD IRF8 TNFRSF12A DDR2 SERPINB8 GPNMB RHOB LGALS3 GBP2 PFKFB3 CSTB VEGFA IGFBP3 VIM RGCC PRDM1 ANGPTL4 RND3 PDK4 SLC7A11 CD74 STAT1
ZFP36L1 SLC2A3 SPRY2 LONP1 MT2A TIMP3 EDN1 CD14 LRIG1 FST MAP3K8 IFIT3 PXDN IFIT2 CXCL12 VCAM1 NUPR1 GATD3 FABP5P1 PGAP3 ANXA1 CXCL8 PLPPR3 NDRG1 TIPARP
COL3A1 SMAD7 IGFBP5 NCOA3 G0S2 CTSS INSIG1 TNFAIP6 IGF1 IER5 VSIG2 TNF CCL5 PLPP3 RRM2 MRTFA SLC7A5 PTX3 ENC1 IL1RN PMEPA1 CH25H CCL4 PLA2G7 SIK1
BCL3 ENPP2 MGP PLK3 TGM2 CLU SMIM29 SERPINE2 APOE CXCL3 RUNX1 SOCS2 SDC4 IGFBP4 BMP2 IFITM3 ACTA2 S100A4 ID1 RSAD2 BIRC3 CAV1 ABCA1 CD69 MKI67
SOX9 LCN2 AREG DPYSL2 SPARC SPRY4 S100A8 CD9 DCN LPAR1 SOX4 TAGLN TOP2A IFIT1 CITED2 TSC22D3 SLC38A1 CSF1 KLF9 ARL4C FOXO1 SLC2A1 COL1A2 GJA1 S100A10
NEDD9 PTP4A3 CA2 COL5A1 HECA EPAS1 ADRB2 PDE4B THBD LGALS1 MCL1 FHL2 AKAP12 S1PR1 CD36 ETS2 PLAT BTG1 BDNF AHNAK TNFAIP2 MAF MATN2 IL33 S100A9
ISG15 SERTAD1 COL4A1 OLFML3 PPARG JAG1 ANXA3 ETS1 PXMP2 ITM2C NRP1 CEBPA EDNRB DHRS3 ITGA5 LITAF SPHK1 LOX POSTN TRAF3 TNFRSF9 TUBB6 SEMA7A FGL2 RASD1
IL7R GPR183 RELB RGS4 C1QB ACTN1 ALDH1A1 CXCL14 PCDHB16 SOCS1 IRF7 IL1R1 LDLR AHR SPRY1 DUSP10 MEF2C IFI44 BASP1 TENT5C S100A6 FADS1 TGIF1 PRNP

Transcription factor: EGR2 (early growth response 2)
